Organism: Homo sapiens
Source: miEAA, miRPathDB GO Biological process mature

microRNAs (9):
hsa-miR-4761-3p hsa-miR-182-5p hsa-miR-200c-3p hsa-miR-425-3p hsa-miR-548d-5p hsa-miR-26a-5p hsa-miR-22-3p hsa-miR-203a-3p hsa-miR-9-5p

microRNA set: regulation of gluconeogenesis
